# amyloid-beta clearance

Organism: Sus scrofa
Source: Gene Ontology annotations
Aspect: biological process
Evidence codes: IBA biological aspect of ancestor; IEA electronic annotation

The process in which amyloid-beta is removed from extracellular brain regions by mechanisms involving cell surface receptors.

Genes annotated directly (1):
- MSR1 (macrophage scavenger receptor 1): involved in, IBA; IEA

Genes annotated directly: involved in, IEA (7):
- TREM2 (triggering receptor expressed on myeloid cells 2)
- SYK (spleen associated tyrosine kinase)
- IDE (insulin degrading enzyme)
- TYROBP (transmembrane immune signaling adaptor TYROBP)
- C3 (complement C3)
- C5AR1 (complement C5a receptor 1)
- CLU (clusterin)

Further genes annotated to more specific terms (5):
- LRP4 (LDL receptor related protein 4)
- LOC100511343 (platelet glycoprotein 4)
- LRPAP1 (LDL receptor related protein associated protein 1)
- RAB11A (RAB11A, member RAS oncogene family)
- RAB5A (RAB5A, member RAS oncogene family)

Identifier: GO:0097242
Synonyms: beta-amyloid clearance
Parent terms: is a multicellular organismal process
Child terms with annotated genes: amyloid-beta clearance by transcytosis (3); amyloid-beta clearance by cellular catabolic process (3)
